Organism: Mus musculus
Source: miEAA, GO Annotations indirect mature

microRNAs (28):
mmu-miR-124-3p, mmu-miR-129-5p, mmu-miR-136-5p, mmu-miR-149-5p, mmu-miR-15a-5p, mmu-miR-15b-5p, mmu-miR-17-5p, mmu-miR-181a-5p, mmu-miR-181b-5p, mmu-miR-1897-5p, mmu-miR-200a-3p, mmu-miR-200b-3p, mmu-miR-223-3p, mmu-miR-24-3p, mmu-miR-26a-5p, mmu-miR-301b-3p, mmu-miR-30e-5p, mmu-miR-324-3p, mmu-miR-425-5p, mmu-miR-466a-3p, mmu-miR-466d-3p, mmu-miR-466d-5p, mmu-miR-466i-5p, mmu-miR-466k, mmu-miR-466l-5p,
mmu-miR-541-5p, mmu-miR-7b-5p, mmu-miR-9-5p

microRNA set: positive regulation of embryonic development (GO:0040019)
